Distal deletion 3p syndrome
Homo sapiens, Orphanet rare diseases and associated genes

Distal monosomy 3p is a rare chromosomal anomaly syndrome, resulting from a partial deletion of the short arm of chromosome 3, with a highly variable phenotype typically characterized by pre- and post-natal growth retardation, intellectual disability, developmental delay and craniofacial dysmorphism (microcephaly, trigonocephaly, downslanting palpebral fissures, telecanthus, ptosis, micrognathia). Postaxial polydactyly, hypotonia, renal anomalies and congenital heart defects (e.g. atrioventricular septal defect) may be associated.

Identifier: ORPHA:1620
Parent terms: is a Blepharophimosis-intellectual disability syndrome; is a Partial deletion of the short arm of chromosome 3 syndrome

Associated genes (2):
- SETD5 (SET domain containing 5): role in the phenotype, PMID:25138099
- BRPF1 (bromodomain and PHD finger containing 1): role in the phenotype, PMID:28881385
